Organism: Homo sapiens
Source: Orphanet rare diseases and associated genes

Associated genes (1):
- SPG34: disease-causing germline mutation(s)

Disease: X-linked spastic paraplegia type 34
X-linked spastic paraplegia type 34 is a pure form of hereditary spastic paraplegia characterized by late childhood- to early adulthood-onset of slowly progressive spastic paraplegia with spastic gait and lower limb hyperreflexia, brisk tendon reflexes and ankle clonus. Lower limb pain and reduced lower limb vibratory sense is also reported in some older adult patients.
Identifier: ORPHA:171607
Parent terms: is a X-linked pure spastic paraplegia
